Organism: Homo sapiens
Source: Harmonizome dataset Pathway Commons Protein-Protein Interactions
Set type: interacting protein
Association: protein-protein associations from low-throughput or high-throughput protein-protein interaction data
Measurement: association by data aggregation

Genes (74):
ACTR10, ACTR1A, ACTR1B, ALDH3B1, ANKRD28, ANKRD52, CAPZA2, CCAR1, CD2AP, CENPA, CEP43, CETN1, CETN2, CETN3, CLINT1, CLTC, COPA, DCTN1, DCTN3, DCTN4, DCTN5, DCTN6, DDX49, DICER1, F7,
FKBP5, GPC5, HADHA, HUWE1, IFT20, IFT54, IPO7, IPO9, KCTD10, KIF23, KLHL2, KRR1, LRPPRC, MCM6, MICAL3, NUP85, PAWR, PDCD2, PDIA4, PPM1G, PPP2CA, PPP2CB, PPP2R3C, PPP5C, PPP6R1,
PPP6R2, PPP6R3, PRC1, PRKACA, RACGAP1, RPN1, RTKN2, SFN, SH3D19, SH3KBP1, SHC1, SHPRH, SLC39A7, SOX2, SRSF11, STIP1, SYNJ2, UBC, UBR5, USP44, USP49, YARS2, YWHAG, ZUP1

Set: SHCBP1
SHC SH2-domain binding protein 1.  (NCBI Entrez Gene Database, 79801)
Link: http://www.ncbi.nlm.nih.gov/gene/79801
